hsa-miR-409-5p
Homo sapiens, Harmonizome dataset TargetScan Predicted Nonconserved microRNA Targets

Link: http://www.targetscan.org/cgi-bin/targetscan/vert_70/targetscan.cgi?mirg=hsa-miR-409-5p
Set type: microRNA
Association: target gene-microRNA associations predicted using nonconserved miRNA seed sequences
Measurement: association by computational motif search

Genes (199):
SLC41A2, NAIP, ANKHD1, KDM4D, TBC1D15, ALG13, CCDC146, VMA22, NR2E1, RUFY2, SLC22A15, GPAT3, DBT, XCL1, KCNK1, CCDC121, POLR2K, PAOX, SRSF11, GCSAM, PRDX2, ADAM10, PUM1, VASH2, MDM2,
RIMKLB, RFX2, MMAA, TBC1D8B, MARCKS, PIGK, TUBG2, HYAL1, CPD, XK, ARHGEF6, KIF15, KIF20B, SHROOM4, PAX9, CGGBP1, NPAS2, CTNS, TRIM36, STRIP2, PDE6D, KANSL1L, HNRNPUL2, EEIG2, KIF7,
LETM2, VCPIP1, ATP8A1, KCNG4, ACTMAP, CYP1B1, SLC39A14, LITAF, RARRES2, DGKE, PLEKHH2, SMIM43, MAPK1IP1L, CD47, PCDHB4, PARP3, CLK2, SLC12A2, CNNM3, PTP4A1, PDE12, MRPS10, ASPH, SLC44A1, KLC4,
SLC35F6, DIO3, ELOF1, HHLA2, GTF3C2, USP24, AK9, PHYHIPL, PARVA, FZD3, SLF2, SEMA4D, TMEM169, FTSJ1, NKTR, KCNAB1, ZNF780B, SLC12A8, SEC14L4, SEC22A, OLIG1, YIPF1, ACAT1, LRRC57, TMPRSS11BNL,
C1orf74, HES6, USP53, NETO2, HBS1L, CHST10, RUFY3, SIPA1L2, PALS1, CBX4, EPB41L3, ACAP2, DCLK2, ABCA9, PLEKHA7, VSX2, PGP, FOXE1, PURG, TIFA, YOD1, KIF4B, MISO1, WNT2, RHOBTB2,
SRSF2, NCR3LG1, FBXO36, DGKG, GNGT1, KIF4A, SRSF8, C12orf76, AMMECR1L, RELCH, SLITRK4, TMEM33, PCDH20, MED4, GALNT1, ZNF648, SLC22A23, CCL11, IFT38, TMEM121B, STK35, CC2D1B, PNLIPRP3, FSD1L, BET1L,
ASH2L, GPM6A, CHM, ZNF57, CLCA2, DCUN1D4, STAU2, EIF4EBP2, DYRK2, TENM1, DIRAS3, MACF1, KMT5B, BEST4, SOCS4, WFDC9, ATP6V1C2, ZNF432, RRAGB, MAP3K10, KRT12, POLR2J2, TSSK1B, WDR37, ZNF322P1,
EFNB2, ZFP82, PIGX, TMF1, SEPTIN6, PRMT2, SYK, CLP1, ZNF12, ZNF382, RUNDC1, NUP98, ATOSB, PRDM16, PPARA, AQP10, FLI1, SRPK1, AAK1, RBM27, TMEM181, PGM3, ZNF682, CAMK1D
